Disease: Boucher-Neuhauser syndrome
Species: Xenopus laevis
Database: Alliance of Genome Resources disease annotations
Description: A syndrome characterized by spinocerebellar ataxia, hypogonadotropic hypogonadism, and chorioretinal dystrophy that has material basis in homozygous or compound heterozygous mutation in PNPLA6 on 19p13.2.
Identifier: DOID:0111265
Synonyms: ataxia-hypogonadism-choroidal dystrophy syndrome; BNHS; chorioretinal dystrophy, spinocerebellar ataxia, and hypogonadotropic hypogonadism
Parent terms: is a autosomal recessive disease; is a hypogonadism; is a syndrome; is a fundus dystrophy; is a Spinocerebellar Ataxias
Evidence codes: IEA electronic annotation

Associated genes (2):
- pnpla6.L (patatin like phospholipase domain containing 6 L homeolog): implicated via orthology, IEA based on PNPLA6 (Hsa)
- pnpla6.S (patatin like phospholipase domain containing 6 S homeolog): implicated via orthology, IEA based on PNPLA6 (Hsa)
